Organism: Homo sapiens
Source: ChEA3 tissue library, lymphatic
Content: genes co-expressed with the factor in samples of this tissue

Co-expressed genes (300):
RP11-415I12.2, TRAV9-2, ASIC1, HTR6, GREB1, OR52A5, OR4Q1P, CXCL13, OR11H12, ATP1A3, OR5H15, GARIN3, OR5P3, OR4D7P, OR11H1, FANK1, OR52L1, RP11-294C11.7, FCAMR, TRERF1, OR1A2, DEFB106B, OR4K17, ODF1, OR4K2,
OR10A3, OR6C4, OR4X2, OR1A1, FER1L6, HS3ST3B1, OR4Q3, OR4C46, OR10H1, FABP12, RYR1, CT47B1, OR51T1, SLC32A1, PTPN13, OR10H5, PGLYRP3, TRIM49B, RRP1B, OR4K13, PRAMEF2, SLAMF8, OTP, TNFRSF8, ACTR2,
SGPP2, ZNF285CP, THADA, OR10H2, DGKI, OR52J3, POU3F1, CCDC63, OR10G4, DEFB121, SMARCA2, OR1I1, OR10J1, OR4A16, CSHL1, IL22RA2, RNASE8, OR8I2, TNP2, TRIM77BP, FDCSP, C18orf54, OR10H3, OR10G3, OPCML,
PCDHAC1, OR52I2, EI24P4, LRP2, ZNF733P, OR10G7, AC069513.1, PCDHAC2, CLDN25, TAAR8, OR51I2, SPATA31A6, OR1E1, GOLGA6L6, SPATA16, OR2M1P, OR2M3, OR11H2, PRAMEF22, TAAR9, OR2M7, COL6A5, OR4C10P, SPATA31D3, PSAT1P3,
ATP4A, OR4F15, OR9Q2, PRAMEF20, OR4M1, SMIM43, CYP2A13, RXFP2, OR10A7, OR10H4, OR51D1, OR4B1, OR4L1, OR13F1, TOMM22P5, DYTN, OR11H13P, TAS1R2, VWA3A, LAPTM4BP1, OR52K1, SLC6A18, DEFB103B, OR1S2, DRD2,
OR4S2, POTEA, RP13-266I11.1, OR2A14, KCNK18, OR2F1, KRTAP9-4, OR2L3, SDHCP4, BPIFC, DEFB104B, KRT39, SLCO1B7, NLRP13, SYT11, GSTM5P1, OR6X1, POM121L2, KIR3DP1, RP11-344N17.3, SLC22A24, GOT1L1, OR52L2P, KRTAP20-1, SMC1A,
GABRB1, KRTAP20-2, OR5AR1, KRT40, PRR21, RPTN, KIR2DP1, FAM24A, GPR149, SH3RF2, DSPP, ZNF280A, OR2T32P, SCN10A, ABCC12, HYDIN, CD5, ZNF804B, GABRR1, STAT5A, MAGEB6, FSHR, OR2T7, KRTAP10-10, KRTAP6-3,
POTEB3, SPAG11A, OR10G8, TRIML1, RP11-524L6.4, ALPK2, MUC17, OR9I1, OR5L1, SPATA31A1, INTS6P1, OR1J4, OR4F17, OR7A11P, BPIFB6, PRAMEF29P, SORCS3, OR6Q1, OR5A1, KCNK5, SUN5, PASD1, OR10Q1, NEUROD6, TRPC7,
SNX29, GCM2, PRAMEF9, SLC7A5, MARCO, OR52M1, DSG4, OR1N2, OR2T6, ASIC2, OR5B3, MC3R, LGALS13, CT47A12, DEFB104A, OR2S2, GPRC6A, OR52D1, MTNR1A, SRPRA, OR51L1, MROH2B, DEFB105B, ATP13A5, FRMPD2B,
NWD2, ALDH7A1P1, SPATA31F2P, SPANXB1, ELSPBP1, GOLGA6A, OR4C3, FFAR3, TNC, CLEC6A, GSTA5, BMP10, LPA, SOX5P1, OR4S1, CT476828.11, CT476828.22, MCM6, SLCO6A1, DEFB107B, ALK, OR51A7, OR1S1, OR2F2, GOLGA6B,
OR6C1, OR2M4, AC068042.1, SF3A1, OR52K2, ADAM30, CDK5R1, OR11H6, MEP1A, GABRQ, MUC12, ADCY8, RP11-261B23.1, OR5M10, CAB39, WDR87, OR5M1, NPSR1, CDH16, OR14C36, ZAN, NXPE2, CHAT, TBC1D21, NBPF6,
MUC2, NOX3, POTED, OR2T4, MBD3L3, GOLGA6D, OR10J3, AMY2A, CTD-2200P10.1, OR2A12, SPATA31D1, VEZF1P1, MDGA2, SPATA19, MYH13, GPR50, CFAP65, SYT6, CRISP1, LYZL2, CPNE9, IGHV3-66, KRTAP9-2, ITPRIPL1, SATL1

Transcription factor: TBX20 (T-box transcription factor 20)
